# organelle assembly

Organism: Homo sapiens
Source: miEAA, miRPathDB GO Biological process mature

microRNAs (15):
- hsa-miR-19a-3p
- hsa-miR-9-5p
- hsa-miR-331-3p
- hsa-miR-34a-3p
- hsa-miR-99b-3p
- hsa-miR-155-5p
- hsa-miR-149-5p
- hsa-miR-16-5p
- hsa-miR-34a-5p
- hsa-miR-215-5p
- hsa-miR-192-5p
- hsa-miR-221-3p
- hsa-miR-19b-3p
- hsa-miR-92a-3p
- hsa-miR-18a-5p
